Gene set: Headache
Species: Homo sapiens
Database: Enrichr library DisGeNET
Set type: genes associated with a disease
Resource: https://www.disgenet.org

Genes (85):
- CX3CR1 (C-X3-C motif chemokine receptor 1)
- SCN1A (sodium voltage-gated channel alpha subunit 1)
- TP53 (tumor protein p53)
- EGF (epidermal growth factor)
- NLRP3 (NLR family pyrin domain containing 3)
- MTHFR (methylenetetrahydrofolate reductase)
- EDNRA (endothelin receptor type A)
- SOD2 (superoxide dismutase 2)
- VEGFA (vascular endothelial growth factor A)
- CALCA (calcitonin related polypeptide alpha)
- SLC2A1 (solute carrier family 2 member 1)
- TET2 (tet methylcytosine dioxygenase 2)
- COL11A1 (collagen type XI alpha 1 chain)
- APP (amyloid beta precursor protein)
- SOST (sclerostin)
- ACE (angiotensin I converting enzyme)
- NOS3 (nitric oxide synthase 3)
- CTNNB1 (catenin beta 1)
- NLRP12 (NLR family pyrin domain containing 12)
- PDE5A (phosphodiesterase 5A)
- VANGL1 (VANGL planar cell polarity protein 1)
- EPOR (erythropoietin receptor)
- OXT (oxytocin/neurophysin I prepropeptide)
- ADORA2A (adenosine A2a receptor)
- WFS1 (wolframin ER transmembrane glycoprotein)
- TNF (tumor necrosis factor)
- VIP (vasoactive intestinal peptide)
- DOK7 (docking protein 7)
- MPL (MPL proto-oncogene, thrombopoietin receptor)
- GNB3 (G protein subunit beta 3)
- DDC (dopa decarboxylase)
- DNAI1 (dynein axonemal intermediate chain 1)
- DRD2 (dopamine receptor D2)
- PIGT (phosphatidylinositol glycan anchor biosynthesis class T)
- CASR (calcium sensing receptor)
- PTPN22 (protein tyrosine phosphatase non-receptor type 22)
- TTR (transthyretin)
- HTR1A (5-hydroxytryptamine receptor 1A)
- NOS2 (nitric oxide synthase 2)
- FKRP (fukutin related protein)
- CNR1 (cannabinoid receptor 1)
- SLC6A4 (solute carrier family 6 member 4)
- THPO (thrombopoietin)
- CDH23 (cadherin related 23)
- PDCD10 (programmed cell death 10)
- ADA2 (adenosine deaminase 2)
- OPRM1 (opioid receptor mu 1)
- KRIT1 (KRIT1 ankyrin repeat containing)
- LRP5 (LDL receptor related protein 5)
- HTR1B (5-hydroxytryptamine receptor 1B)
- MEN1 (menin 1)
- ATP1A1 (ATPase Na+/K+ transporting subunit alpha 1)
- CCM2 (CCM2 scaffold protein)
- IL2 (interleukin 2)
- AIP (AHR interacting HSP90 co-chaperone)
- COMT (catechol-O-methyltransferase)
- SOD1 (superoxide dismutase 1)
- VWF (von Willebrand factor)
- IL6 (interleukin 6)
- KCNA1 (potassium voltage-gated channel subfamily A member 1)
- SH2B3 (SH2B adaptor protein 3)
- JAK2 (Janus kinase 2)
- GNRH1 (gonadotropin releasing hormone 1)
- BRAF (B-Raf proto-oncogene, serine/threonine kinase)
- IFNA2 (interferon alpha 2)
- VHL (von Hippel-Lindau tumor suppressor)
- PRL (prolactin)
- CYB5R3 (cytochrome b5 reductase 3)
- CACNA1A (calcium voltage-gated channel subunit alpha1 A)
- NLRC4 (NLR family CARD domain containing 4)
- CNNM2 (cyclin and CBS domain divalent metal cation transport mediator 2)
- CSF3 (colony stimulating factor 3)
- PTGS2 (prostaglandin-endoperoxide synthase 2)
- APOE (apolipoprotein E)
- CLCN2 (chloride voltage-gated channel 2)
- MVK (mevalonate kinase)
- PTEN (phosphatase and tensin homolog)
- TGFB1 (transforming growth factor beta 1)
- MSX2 (msh homeobox 2)
- NPC1 (NPC intracellular cholesterol transporter 1)
- PSEN1 (presenilin 1)
- ADORA1 (adenosine A1 receptor)
- LPIN2 (lipin 2)
- SLC19A2 (solute carrier family 19 member 2)
- SLC6A3 (solute carrier family 6 member 3)
